Kinase: STK10 (serine/threonine kinase 10)
Organism: Homo sapiens
Source: KEA3, prePPI library
Content: binding partners predicted by PrePPI

Interacting proteins (48):
ACAP1 ARHGEF18 BTK CD81 DAPK3 ENO1 FGR FYN GRK2 HCK HCLS1 ITK JAK3 KIFC1 LCK MAP3K1 MAP3K14 MAP3K5 MAP4K1 MAP4K2 MAP4K4 MAST3 MINK1 MOV10 NXF1
PAK2 PRKCB PRKCD PRKCE PRKCH PRKD2 PTK2B RPS6KA1 RPS6KA4 SHMT2 SIK3 STK10 STK17A STK4 STK40 TAOK1 TAOK2 TAOK3 TESK1 TRIO XPO1 YWHAB YWHAE
